Transcription factor: MSX1 (msh homeobox 1)
Species: Homo sapiens
Database: ChEA3 tissue library, retina
Content: genes co-expressed with the factor in samples of this tissue

Co-expressed genes (300):
NFATC2, ETF1, CD2AP, TRPS1, PSG2, RNF149, TPM3, HSPH1, CHAC1, ARHGEF2, ARF1, ADM, GCH1, PSMD11, ATF3, PIK3C2A, ZDHHC3, SP5, UBE3C, BARX1, RBP7, FLNC, IL5, SLC7A1, DOLPP1,
NET1, LARP1, PDXDC1, ZNF213, RP11-244K5.6, IQGAP1, SRXN1, HECA, FGF21, CUL4A, MAFA, COG5, PKNOX2, SESN2, SEL1L, GCLM, UBQLN1, ASNS, DAZAP1, PCDH1, DUX4L19, LASP1, DOCK6, RAPGEF1, SAMD4A,
GFOD1, PICALM, NFKBIB, MAJIN, SEC61A1, TMED7-TICAM2, ZBTB2, REXO1, MLEC, PTP4A2, FOSL2, RB1, ARFGEF3, HLA-A, CALU, SPCS3, SLC31A1, HDLBP, PSAT1, CDR2L, SIRPA, HTR7, DUX4L16, DENR, AC079781.5,
YTHDF3, NKX3-1, PIK3CB, CHMP4C, ARAP2, CD55, LRRC59, LARP4B, KMT5A, SIX2, REEP4, NIPA2, ATL3, TPST1, CEBPG, LARS1, GATAD2A, YBX2, EPRS1, ANKRD40, HBEGF, IARS1, RPF2, OSBP, GARS1,
ZNF280B, WWC3, SSR3, KRTAP5-1, NAA30, RALA, STAU1, TMEM131, SLC39A8, IFNA20P, RP3-336K20__B.2, UBE2S, DUX4L26, USP14, RP11-564D11.3, BEND3, ELF4, GNPNAT1, CERT1, IFNLR1, RP11-350E12.5, DCAF10, IFRD1, DUX4L18, RAET1K,
C9orf40, PVR, EIF1AD, GBX2, CRACDL, ANKLE2, ATP1B3, MAP3K10, TRAPPC14, PNPO, CEBPA, HLA-B, KCNK13, ANKRD30BL, OOSP1, PALLD, PPP6R1, MYADM, C7orf25, RP11-138A23.1, CDH4, FAM91A1, LITAF, MEX3D, HSPA9,
FLII, SRD5A3P1, CACUL1, PRR18, PGBP, TMEM248, ADRA1B, ULBP2, ATG3, ADM2, PAQR5, KRT8P12, UFM1, ELOVL5, ARPC2, PPP2R1B, SEC16A, GPAT3, TMED5, PKN1, GNA13, BRD4, SVIP, ERO1B, VAMP3,
EIF2S1, ZNF598, SERTAD2, CCNK, OR2AO1P, EIF3A, OSGIN2, TBXA2R, ZBTB7A, KIF5B, CTH, RP11-1292F20.1, GNA11, SYPL2, MTHFD2, MB21D2, SAMD4B, OSBPL8, CGB7, ENPP1, RUBCN, PDSS2, TRIP12, SLC39A14, RASSF3,
ISM2, NUS1, SERP1, PCTP, SWAP70, MIEF1, CHRD, DOCK5, EIF4G1, MCAM, MCOLN1, SMC2, CNOT6LP1, SEC24A, LRRFIP1, TRIM58, USO1, TBXT, RHOXF1P1, ZNF703, MLF2, SHQ1, VPS4B, MAPKAPK2, CHST13,
VARS1, RRAGC, GTSF1L, ARCN1, CLIC4, POLR3G, NOMO3, SLC67A2, C11orf24, ISCU, PCK2, P4HB, DGKZ, BMP8A, PTBP3, KCTD9, UBQLN4P1, GTF2E2, SHKBP1, TMED2, RHEB, WIZ, PPP2R2A, CSNK1A1, TSLIG3A,
APBA3, MLXIP, FOXP1, HLA-C, C1QL4, DR1, YTHDF2, RAC1, DNAJA2, KRT18P41, CCSER2, ADGRF3, P2RY2, PGAM5P1, MAP2K3, DVL1, BROX, RP11-1281K21.9, ARHGEF10, HSP90B1, RAB8A, TMBIM1, KLHDC7B, DHX37, HBS1L,
LONP1, TMED7, POPDC1, MYO1C, PLK3, VRK2, NSMAF, NEDD1, PDCL2P2, ORAI1, HLA-V, GNB1L, CSK, CTBP2P6, OOEP, KXD1, WIPF1, MAP3K2, RP5-862P8.2, TICAM1, AEN, SLC9D1, TMEM39A, CTNNA1, SPTY2D1
